Compound: FeMoco
Species: Homo sapiens
Database: DSigDB
Evidence: text mining of abstracts

Genes named with it (1):
- ATP8A2 (ATPase phospholipid transporting 8A2): PMID 23289741, 20219465, 20843032, 24062462, 20429505, 20812745
